# porphyrin-containing compound catabolic process

Organism: Mus musculus
Source: Gene Ontology annotations
Aspect: biological process
Evidence codes: IEA electronic annotation; ISO sequence orthology; ISS sequence or structural similarity

The chemical reactions and pathways resulting in the breakdown of any member of a large group of derivatives or analogs of porphyrin. Porphyrin consists of a ring of four pyrrole nuclei linked each to the next at their alpha positions through a methine group.

Genes annotated directly (1):
- Urod (uroporphyrinogen decarboxylase): involved in, ISS; IEA; ISO

Further genes annotated to more specific terms (7):
- Ugt1a1 (UDP glucuronosyltransferase 1 family, polypeptide A1)
- Abcc2 (ATP-binding cassette, sub-family C member 2)
- Hmox1 (heme oxygenase 1)
- Blvrb (biliverdin reductase B)
- Blvra (biliverdin reductase A)
- Slco1b2 (solute carrier organic anion transporter family, member 1b2)
- Hmox2 (heme oxygenase 2)

Identifier: GO:0006787
Parent terms: is a porphyrin-containing compound metabolic process; is a tetrapyrrole catabolic process
Child terms with annotated genes: heme oxidation (2); bilirubin conjugation (2); heme catabolic process (6)
